# sympathetic ganglion development (GO:0061549)

Organism: Rattus norvegicus
Source: miEAA, GO Annotations indirect mature

microRNAs (1):
rno-miR-200a-3p
